Disease: immunodeficiency 107, susceptibility to invasive staphylococcus aureus infection
Species: Homo sapiens
Database: GenCC gene-disease validity submissions
Identifier: MONDO:0031030

Genes (1):
- OTULIN (OTU deubiquitinase with linear linkage specificity): limited (autosomal dominant, Ambry Genetics)
